# parkinsonism-dystonia 3, childhood-onset

Organism: Homo sapiens
Source: GenCC gene-disease validity submissions

Genes (1):
- WARS2 (tryptophanyl tRNA synthetase 2, mitochondrial): strong (autosomal recessive, PanelApp Australia) PMID:28236339 PMID:28650581

Identifier: MONDO:0030676
